Gene set: Periarteritis nodosa
Species: Homo sapiens
Database: Enrichr library Rare Diseases GeneRIF Gene Lists
Set type: genes associated with a disease
Resource: https://www.ncbi.nlm.nih.gov/gene/about-generif

Genes (11):
ADA2, CA3, CAMP, CX3CL1, CX3CR1, HLA-DRB1, IL10, LAMP2, MEFV, TGFB1, VEGFA
